GO term: phenylalanine-tRNA ligase activity
Species: Dictyostelium discoideum
Database: Gene Ontology annotations
Description: Catalysis of the reaction: ATP + L-phenylalanine + tRNA(Phe) = AMP + diphosphate + L-phenylalanyl-tRNA(Phe).
Identifier: GO:0004826
Synonyms: phenylalanyl-tRNA synthetase activity
Parent terms: is a aminoacyl-tRNA ligase activity
Aspect: molecular function
Evidence codes: IBA biological aspect of ancestor; IEA electronic annotation; ISS sequence or structural similarity

Genes annotated directly (3):
- mpheS (phenylalanine-tRNA ligase): enables, IEA; ISS; IBA
- pheSA (phenylalanine-tRNA ligase, alpha subunit): enables, IEA; ISS; IBA
- pheSB (phenylalanine-tRNA ligase, beta subunit): contributes to, IBA | enables, IEA; ISS
